# Abnormal Lysosome Morphology MP:0005058

Organism: Mus musculus
Source: Enrichr library MGI Mammalian Phenotype Level 4 2024
Set type: genes associated with a phenotype
Resource: http://www.informatics.jax.org/

Genes (48):
- Sgsh (N-sulfoglucosamine sulfohydrolase (sulfamidase))
- Lyst (lysosomal trafficking regulator)
- Tmem106b (transmembrane protein 106B)
- Hexb (hexosaminidase B)
- Idua (iduronidase, alpha-L)
- Arsa (arylsulfatase A)
- Washc4 (WASH complex subunit 4)
- Atp13a2 (ATPase type 13A2)
- Bloc1s2 (biogenesis of lysosomal organelles complex-1, subunit 2)
- Cln3 (CLN3 lysosomal/endosomal transmembrane protein, battenin)
- Borcs6 (BLOC-1 related complex subunit 6)
- Bloc1s1 (biogenesis of lysosomal organelles complex-1, subunit 1)
- Tpcn2 (two pore segment channel 2)
- Atg5 (autophagy related 5)
- Gaa (glucosidase, alpha, acid)
- Ctsa (cathepsin A)
- Vps35 (VPS35 retromer complex component)
- Coq7 (demethyl-Q 7)
- Herc2 (HECT and RLD domain containing E3 ubiquitin protein ligase 2)
- Kif5b (kinesin family member 5B)
- Uvrag (UV radiation resistance associated gene)
- Ctsl (cathepsin L)
- Atm (ataxia telangiectasia mutated)
- Neu1 (neuraminidase 1)
- Npc2 (NPC intracellular cholesterol transporter 2)
- Asah1 (N-acylsphingosine amidohydrolase 1)
- Naglu (alpha-N-acetylglucosaminidase (Sanfilippo disease IIIB))
- Acp2 (acid phosphatase 2, lysosomal)
- Tpp1 (tripeptidyl peptidase I)
- Mfsd8 (major facilitator superfamily domain containing 8)
- Borcs5 (BLOC-1 related complex subunit 5)
- Pink1 (PTEN induced putative kinase 1)
- Clcn7 (chloride channel, voltage-sensitive 7)
- Aga (aspartylglucosaminidase)
- Glmp (glycosylated lysosomal membrane protein)
- Lamtor1 (late endosomal/lysosomal adaptor, MAPK and MTOR activator 1)
- Rab7 (RAB7, member RAS oncogene family)
- Man2b1 (mannosidase 2, alpha B1)
- Laptm4b (lysosomal-associated protein transmembrane 4B)
- Sort1 (sortilin 1)
- Ncoa7 (nuclear receptor coactivator 7)
- Gnptab (N-acetylglucosamine-1-phosphate transferase, alpha and beta subunits)
- Atp6v0a1 (ATPase, H+ transporting, lysosomal V0 subunit A1)
- Fuca1 (fucosidase, alpha-L- 1, tissue)
- Cryba1 (crystallin, beta A1)
- Zfyve26 (zinc finger, FYVE domain containing 26)
- Hgsnat (heparan-alpha-glucosaminide N-acetyltransferase)
- Gusb (glucuronidase, beta)
